Compounds and their targets, Probes & Drugs
Organism: Homo sapiens

KNI-10152: PMII (biochemical pActivity 7.64)
KNI-1293: PMII (biochemical pActivity 7.64)
KNI-10282: PMII (biochemical pActivity 7.68)
KNI-10526: PMII (biochemical pActivity 7.68)
KNI-10266: PMII (biochemical pActivity 7.72)
KNI-10332: PMII (biochemical pActivity 7.75)
KNI-10316: PMII (biochemical pActivity 7.77)
KNI-10761: PMII (biochemical pActivity 7.77)
KNI-10341: PMII (biochemical pActivity 7.8)
KNI-10061: PMII (biochemical pActivity 7.82)
KNI-10265: PMII (biochemical pActivity 7.85)
KNI-10368: PMII (biochemical pActivity 7.92)
KNI-10125: PMII (biochemical pActivity 8.0)
KNI-10216: PMII (biochemical pActivity 8.0)
KNI-10217: PMII (biochemical pActivity 8.0)
KNI-10538: PMII (biochemical pActivity 8.0)
KNI-10759: PMII (biochemical pActivity 8.0)
KNI-10763: PMII (biochemical pActivity 8.04)
KNI-10062: PMII (biochemical pActivity 8.05)
KNI-10124: PMII (biochemical pActivity 8.05)
KNI-10314: PMII (biochemical pActivity 8.05)
KNI-10762: PMII (biochemical pActivity 8.07)
KNI-10529: PMII (biochemical pActivity 8.15)
KNI-10737: PMII (biochemical pActivity 8.19)
KNI-10527: PMII (biochemical pActivity 8.22)
KNI-10760: PMII (biochemical pActivity 8.29)
KNI-10155: PMII (biochemical pActivity 8.3)
KNI-10313: PMII (biochemical pActivity 8.3)
KNI-10758: PMII (biochemical pActivity 8.38)
KNI-10093: PMII (biochemical pActivity 8.4)
KNI-10315: PMII (biochemical pActivity 8.4)
KNI-10342: PMII (biochemical pActivity 8.4)
KNI-10372: PMII (biochemical pActivity 8.4)
KNI-10033: PMII (biochemical pActivity 8.52)
KNI-10740: PMII (biochemical pActivity 8.92)
KNI-10741: PMII (biochemical pActivity 9.17)
KNI-10232: PMII (biochemical pActivity 9.7)
PD007914: PMII (inhibitor; biochemical pActivity 7.47); PMI (biochemical pActivity 6.18); CTSD (biochemical pActivity 4.69)
UCB7362: PMIX (biochemical pActivity 6.85); PMX (binding agent, inhibitor; biochemical pActivity 8.14; cellular pActivity 8.15); CTSD (biochemical pActivity 5.41)
WM382: PMIX (biochemical pActivity 8.85); PMX (biochemical pActivity 10.52)
